# arrhythmogenic right ventricular dysplasia 2

Organism: Homo sapiens
Source: GenCC gene-disease validity submissions

Genes (1):
- RYR2 (ryanodine receptor 2): definitive (autosomal dominant, Laboratory for Molecular Medicine)

Shown not to apply (1):
- RYR2 : disputed evidence (autosomal dominant, Ambry Genetics)

Identifier: MONDO:0010975
